Organism: Homo sapiens
Source: Gene Ontology annotations
Aspect: biological process
Evidence codes: IEA electronic annotation; ISS sequence or structural similarity; NAS non-traceable author statement; TAS traceable author statement

Genes annotated directly (10):
- FGF8 (fibroblast growth factor 8): involved in, NAS PMID:8700553
- WNT8B (Wnt family member 8B): involved in, ISS PMID:7635061
- ZIC3 (Zic family zinc finger 3): involved in, IEA
- GSC (goosecoid homeobox): involved in, NAS PMID:7916327
- MESP1 (mesoderm posterior bHLH transcription factor 1): involved in, ISS; IEA
- LMBRD1 (LMBR1 domain containing 1): involved in, ISS; IEA
- SMAD2 (SMAD family member 2): involved in, TAS PMID:19018011; IEA
- MIXL1 (Mix paired-like homeobox): involved in, ISS
- NR4A3 (nuclear receptor subfamily 4 group A member 3): involved in, ISS; IEA
- CER1 (cerberus 1, DAN family BMP antagonist): involved in, ISS PMID:10049596

Further genes annotated to more specific terms (86):
- SETD2 (SET domain containing 2, histone lysine methyltransferase)
- SOX17 (SRY-box transcription factor 17)
- EOMES (eomesodermin)
- ATOH8 (atonal bHLH transcription factor 8)
- VTN (vitronectin)
- ITGA3 (integrin subunit alpha 3)
- MMP9 (matrix metallopeptidase 9)
- KIF16B (kinesin family member 16B)
- PAF1 (PAF1 component of Paf1/RNA polymerase II complex)
- SNAI1 (snail family transcriptional repressor 1)
- GPC3 (glypican 3)
- COL7A1 (collagen type VII alpha 1 chain)
- GSC-DT (GSC divergent transcript)
- RTF1 (RTF1 homolog, Paf1/RNA polymerase II complex component)
- BMP4 (bone morphogenetic protein 4)
- NPHP3 (nephrocystin 3)
- POU5F1 (POU class 5 homeobox 1)
- ITGA7 (integrin subunit alpha 7)
- OTX2 (orthodenticle homeobox 2)
- KDM6B (lysine demethylase 6B)
- EYA2 (EYA transcriptional coactivator and phosphatase 2)
- CRB2 (crumbs cell polarity complex component 2)
- ITGB4 (integrin subunit beta 4)
- COL4A2 (collagen type IV alpha 2 chain)
- DUSP2 (dual specificity phosphatase 2)
- FN1 (fibronectin 1)
- MMP14 (matrix metallopeptidase 14)
- ITGA4 (integrin subunit alpha 4)
- MMP8 (matrix metallopeptidase 8)
- ITGB3 (integrin subunit beta 3)
- BMPR2 (bone morphogenetic protein receptor type 2)
- KLF4 (KLF transcription factor 4)
- ITGB5 (integrin subunit beta 5)
- LEO1 (LEO1 component of Paf1/RNA polymerase II complex)
- ITGA5 (integrin subunit alpha 5)
- NODAL (nodal growth differentiation factor)
- SIX2 (SIX homeobox 2)
- MKKS (MKKS centrosomal shuttling protein)
- ITGA8 (integrin subunit alpha 8)
- MSGN1 (mesogenin 1)
- HMGA2 (high mobility group AT-hook 2)
- BRD3 (bromodomain containing 3)
- MMP2 (matrix metallopeptidase 2)
- LAMA3 (laminin subunit alpha 3)
- WLS (Wnt ligand secretion mediator)
- COL8A1 (collagen type VIII alpha 1 chain)
- TAF10 (TATA-box binding protein associated factor 10)
- TBX20 (T-box transcription factor 20)
- COL6A1 (collagen type VI alpha 1 chain)
- PRICKLE1 (prickle planar cell polarity protein 1)
- DUSP1 (dual specificity phosphatase 1)
- FOXA2 (forkhead box A2)
- CTR9 (CTR9 component of Paf1/RNA polymerase II complex)
- COL11A1 (collagen type XI alpha 1 chain)
- ITGB1 (integrin subunit beta 1)
- COL12A1 (collagen type XII alpha 1 chain)
- LAMB1 (laminin subunit beta 1)
- HOXA11 (homeobox A11)
- TASOR (transcription activation suppressor)
- UGDH (UDP-glucose 6-dehydrogenase)
- LAMB3 (laminin subunit beta 3)
- MIR145 (microRNA 145)
- MMP15 (matrix metallopeptidase 15)
- SCX (scleraxis bHLH transcription factor)
- FGFR2 (fibroblast growth factor receptor 2)
- NANOG (Nanog homeobox)
- FOXC1 (forkhead box C1)
- MEGF8 (multiple EGF like domains 8)
- NAT8B (N-acetyltransferase 8B (putative, gene/pseudogene))
- AHDC1 (AT-hook DNA binding motif containing 1)
- TBX19 (T-box transcription factor 19)
- DUSP5 (dual specificity phosphatase 5)
- PAX2 (paired box 2)
- ITGA2 (integrin subunit alpha 2)
- TBXT (T-box transcription factor T)
- APELA (apelin receptor early endogenous ligand)
- ITGAV (integrin subunit alpha V)
- MESP2 (mesoderm posterior bHLH transcription factor 2)
- TRIM15 (tripartite motif containing 15)
- CDC73 (cell division cycle 73)
- LHX1 (LIM homeobox 1)
- ITGB2 (integrin subunit beta 2)
- DUSP4 (dual specificity phosphatase 4)
- SOX7 (SRY-box transcription factor 7)
- SOX2 (SRY-box transcription factor 2)
- INHBA (inhibin subunit beta A)

GO term: gastrulation
A complex and coordinated series of cellular movements that occurs at the end of cleavage during embryonic development of most animals. The details of gastrulation vary from species to species, but usually result in the formation of the three primary germ layers, ectoderm, mesoderm and endoderm.
Identifier: GO:0007369
Parent terms: is a embryonic morphogenesis
Child terms with annotated genes: gastrulation with mouth forming second (10); formation of primary germ layer (79); cell migration involved in gastrulation (5); convergent extension involved in gastrulation (2); mesodermal to mesenchymal transition involved in gastrulation (2); mesendoderm migration (1)
